# PMC4349708 F3

Organism: Homo sapiens
Source: Enrichr library PFOCR Pathways 2023
Set type: genes read from a pathway figure of a published paper
Resource: https://pfocr.wikipathways.org/

Genes (17):
- FLNA (filamin A)
- LAMA3 (laminin subunit alpha 3)
- CAPN2 (calpain 2)
- VASP (vasodilator stimulated phosphoprotein)
- BAD (BCL2 associated agonist of cell death)
- PTEN (phosphatase and tensin homolog)
- FLNB (filamin B)
- VCL (vinculin)
- CDC42 (cell division cycle 42)
- ILK (integrin linked kinase)
- CAV2 (caveolin 2)
- FYN (FYN proto-oncogene, Src family tyrosine kinase)
- PARVA (parvin alpha)
- BIRC2 (baculoviral IAP repeat containing 2)
- ITGAV (integrin subunit alpha V)
- BRAF (B-Raf proto-oncogene, serine/threonine kinase)
- PTK2 (protein tyrosine kinase 2)

Study: PMC4349708
